SLC30A4
Homo sapiens, Harmonizome dataset Pathway Commons Protein-Protein Interactions

solute carrier family 30 (zinc transporter), member 4. Zinc is the second most abundant trace metal in the human body. It is an essential element, serving both a structural role, as in the formation of zinc fingers in DNA-binding proteins, and a catalytic role in metalloenzymes, such as pancreatic carboxypeptidases (e.g., MIM 114852), alkaline phosphatases (e.g., MIM 171760), various dehydrogenases, and superoxide dismutases (e.g., MIM 147450). SLC30A4, or ZNT4, belongs to the ZNT family of zinc transporters. ZNTs are involved in transporting zinc out of the cytoplasm and have similar structures, consisting of 6 transmembrane domains and a histidine-rich cytoplasmic loop (Huang and Gitschier, 1997 [PubMed 9354792]).[supplied by OMIM, Mar 2008] (NCBI Entrez Gene Database, 7782)

Link: http://www.ncbi.nlm.nih.gov/gene/7782
Set type: interacting protein
Association: protein-protein associations from low-throughput or high-throughput protein-protein interaction data
Measurement: association by data aggregation

Genes (2):
MYC NRF1
